cholesteatoma
Homo sapiens, Harmonizome dataset GeneRIF Biological Term Annotations

Set type: biological term
Association: gene-biological term associations from literature-supported statements describing functions of genes
Measurement: association by literature curation

Genes (51):
- AKT1 (AKT serine/threonine kinase 1)
- ALOX12 (arachidonate 12-lipoxygenase, 12S type)
- BCL10 (BCL10 immune signaling adaptor)
- CAMP (cathelicidin antimicrobial peptide)
- CCL27 (C-C motif chemokine ligand 27)
- CCND1 (cyclin D1)
- CDH1 (cadherin 1)
- CDKN1A (cyclin dependent kinase inhibitor 1A)
- CDKN2A (cyclin dependent kinase inhibitor 2A)
- CTSD (cathepsin D)
- CXCL8 (C-X-C motif chemokine ligand 8)
- CYLD (CYLD lysine 63 deubiquitinase)
- EGF (epidermal growth factor)
- EGFR (epidermal growth factor receptor)
- EREG (epiregulin)
- FGF2 (fibroblast growth factor 2)
- GJB2 (gap junction protein beta 2)
- HAVCR2 (hepatitis A virus cellular receptor 2)
- HGF (hepatocyte growth factor)
- HIF1A (hypoxia inducible factor 1 subunit alpha)
- IL6 (interleukin 6)
- LGALS7 (galectin 7)
- LY75 (lymphocyte antigen 75)
- MAPK1 (mitogen-activated protein kinase 1)
- MAPK3 (mitogen-activated protein kinase 3)
- MIR21 (microRNA 21)
- MIR802 (microRNA 802)
- MIRLET7A1 (microRNA let-7a-1)
- MKI67 (marker of proliferation Ki-67)
- MMP2 (matrix metallopeptidase 2)
- MMP9 (matrix metallopeptidase 9)
- NFKB1 (nuclear factor kappa B subunit 1)
- NOS2 (nitric oxide synthase 2)
- PDCD4 (programmed cell death 4)
- PGF (placental growth factor)
- PTEN (phosphatase and tensin homolog)
- RELA (RELA proto-oncogene, NF-kB subunit)
- S100A1 (S100 calcium binding protein A1)
- S100A7 (S100 calcium binding protein A7)
- SERPINB3 (serpin family B member 3)
- STAT3 (signal transducer and activator of transcription 3)
- TCN1 (transcobalamin 1)
- TGFB1 (transforming growth factor beta 1)
- TLR2 (toll like receptor 2)
- TLR4 (toll like receptor 4)
- TNFRSF11A (TNF receptor superfamily member 11a)
- TNFRSF11B (TNF receptor superfamily member 11b)
- TNFSF11 (TNF superfamily member 11)
- TP53 (tumor protein p53)
- TREM1 (triggering receptor expressed on myeloid cells 1)
- VEGFA (vascular endothelial growth factor A)
